Organism: Homo sapiens
Source: Gene Ontology annotations
Aspect: molecular function
Evidence codes: IBA biological aspect of ancestor; IDA direct assay; IEA electronic annotation; IMP mutant phenotype; ISS sequence or structural similarity

Genes annotated directly (11):
- ANO1 (anoctamin 1): enables, IDA PMID:22946059
- PKD2L1: enables, IDA PMID:10517637; IDA (has input calcium(2+); has output calcium(2+); has input sodium(1+); has output sodium(1+); has input potassium(1+)) PMID:10517637; IDA PMID:11959145; IDA (has input calcium(2+); has output calcium(2+)) PMID:24336289; 3 more
- TRPM5: enables, IDA PMID:14634208; IBA; IEA
- ANO6 (anoctamin 6): enables, IDA PMID:22946059; IMP PMID:25651887; ISS; IBA; 1 more
- PKD1L3 (polycystin 1 like 3, transient receptor potential channel interacting): enables, ISS
- TRPM4: enables, IDA (has input sodium(1+)) PMID:27207958; IDA PMID:29211723; ISS; IBA; 1 more
- TMEM63A (transmembrane protein 63A): enables, IEA; IBA
- TMEM63B (transmembrane protein 63B): enables, IDA PMID:37421948; IEA; ISS; IBA
- CALHM1 (calcium homeostasis modulator 1): enables, IDA PMID:22711817
- ANO10 (anoctamin 10): enables, IDA PMID:22946059; IBA
- TMEM63C (transmembrane protein 63C): enables, IDA PMID:24503647; IEA; IBA

Genes annotated directly: enables, IEA (4):
- CATSPER2
- TRPC3
- CATSPER1
- CATSPER4

Further genes annotated to more specific terms (11):
CCT8L2, KCNMB3, KCNN4, KCNK18, KCNMB2, KCNN3, KCNN2, KCNMA1, KCNMB1, KCNMB4, KCNN1

GO term: calcium-activated cation channel activity
Enables the transmembrane transfer of an inorganic cation by a channel that opens when a calcium cation has been bound by the channel complex or one of its constituent parts.
Identifier: GO:0005227
Synonyms: calcium activated cation channel activity
Parent terms: is a monoatomic ion-gated channel activity; is a ligand-gated monoatomic cation channel activity
Child terms with annotated genes: calcium-activated potassium channel activity (12)
